fucose transmembrane transporter activity
Macaca mulatta, Gene Ontology annotations

Enables the transfer of fucose from one side of a membrane to the other. Fucose is 6-deoxygalactose and has two enantiomers, D-fucose and L-fucose.

Identifier: GO:0015150
Parent terms: is a hexose transmembrane transporter activity
Aspect: molecular function
Evidence codes: IEA electronic annotation

Genes annotated directly (1):
- SLC2A1 (solute carrier family 2 member 1): enables, IEA
